hemoglobin complex
Homo sapiens, Harmonizome dataset COMPARTMENTS Text-mining Protein Localization Evidence Scores

An iron-containing, oxygen carrying complex. In vertebrates it is made up of two pairs of associated globin polypeptide chains, each chain carrying a noncovalently bound heme prosthetic group. (Gene Ontology, GO_0005833)

Set type: cellular component
Association: protein-cellular component associations from automated text-mining of biomedical literature
Measurement: association by text-mining

Genes (321):
ALB, INS, EPO, HBB, HBA2, HBA1, FTL, FTH1, SCN2A, HBD, HP, HPR, TF, CRP, MB, HBG2, CYGB, HBE1, G6PD, GOT1, GOT2, ALPG, ALPL, ALPP, DLL1,
TFRC, FKBP4, SOD2, ACE, DPP4, F2, GGT1, GPX5, GPX4, GPX1, CAT, NGB, F3, CD4, HAMP, PSMA2, ALLC, B2M, EPOR, PTH, GCG, TTR, SERPINC1, ALAD, GSR,
IL6, HBS1L, GUCY2C, CD163, NPR1, REN, RHD, IGF1, CD79A, CSN1S1, RHCE, KRT84, KLK3, PGD, FN3K, CP, ARL6IP5, LEP, EPGN, ABO, GLP1R, GIP, APOB, GGT2P, LTF,
PKM, ITPA, JAK2, CST3, OR10A4, HBZ, HFE, GPI, PKLR, KRT83, VWF, TRIM37, NAAA, IFNA2, MGAM, ESD, F8, PRRC2A, COG2, BPGM, SLC4A1, CD6, CTSD, GPT2, SHB,
LAD1, GPT, BCHE, GSTT4, TNFRSF11A, GSTT1, F7, BLVRB, ACP3, AKR1C2, GPANK1, PLG, DECR1, SHBG, HBG1, PPBP, CBLIF, FN3KRP, SAMD4B, PGM1, NPPA, APOA1, BCL11A, IFNL3, HK1,
PIK3C2A, SERPINE1, KLF1, SORD, ALAS2, NDUFS7, ARAP2, GSTA3, GSTA2, PLAT, GSTA4, GSTA1, F5, GC, LYZ, GLO1, CSH1, IL1B, HBQ1, RETN, MPO, AHSP, FOXG1, NCR3, KNG1,
CSH2, ACHE, FBXL20, THPO, CSF3, PER1, CD34, PGM2, NDUFS4, GOT1L1, CYB5A, MNX1, AFP, GAPDH, ADA, GAD2, OR10K2, GSTM1, CHIT1, NDUFB9, GBA1, TBPL1, PNP, PGA3, PGA4,
CD19, APOL1, NDUFA5, OR4F29, LUC7L, IGLV3-21, OR51B5, C18ORF21, LHB, OR10T2, ALAS1, THBD, C3, CSF2, IGLV2-8, LAP3, RPAP3, SERPINA7, PFKM, GYPE, BTC, TCN2, AKR1B1, PHPT1, ICAM1,
IL10, NPPB, CA2, IGLV3-9, TNNI3, FBP1, CA1, TKT, NDUFS3, MPIG6B, CD36, LBR, APEH, FLNA, KLHL27, NOS3, GYPA, LRSAM1, GATA1, PROS1, FCGR1BP, PILRB, IGLV2-14, MTHFR, MRPL49,
GCK, IGFBP1, GHRL, VCAM1, LDHA, TPMT, EDN3, SCARB2, MUL1, IL3, CTSL, LIN37, AVP, SELP, NOVA2, HPRT1, TSKU, SELE, TNF, NPRL3, IFNA1, LRBA, LY96, PHB1, SEC23B,
ZDHHC23, LPA, GH1, SCAND1, SPSB1, EPB41, MEGF6, ZGLP1, AK2, CTSB, IL1RN, SST, IGFBP3, FABP9, BBX, SCARB1, ATRX, GATA2, SERPINF2, GNRH1, TMPRSS6, SPTB, UTP25, PF4, CR1,
MRS2, LBP, POMC, PER2, CYB5R3, CTRC, PPT1, C5, FECH, LCN2, PTOV1, CD5, VPS13D, PPARG, MMD, BTN2A1, DNAH8, SERPINA1, JPT1, GALK2, SELENBP1, ZNF146, PGC, ANK1, ETV3,
SULT2A1, GAS6, RRBP1, CABIN1, GH2, CA10, VEGFA, RARS1, IL2, PON1, HSPA4, FCGRT, IGLV5-52, POLL, STPG1, MDH2, FBL, LIN7A, CARTPT, MGP, MDH1
